Organism: Mus musculus
Source: miEAA, miRTarBase mature

microRNAs (34):
- mmu-miR-138-5p
- mmu-miR-1906
- mmu-miR-24-3p
- mmu-miR-290a-3p
- mmu-miR-291a-3p
- mmu-miR-291b-3p
- mmu-miR-292a-3p
- mmu-miR-294-3p
- mmu-miR-295-3p
- mmu-miR-302a-3p
- mmu-miR-302b-3p
- mmu-miR-302d-3p
- mmu-miR-3070-2-3p
- mmu-miR-3070-3p
- mmu-miR-320-3p
- mmu-miR-327
- mmu-miR-329-3p
- mmu-miR-340-5p
- mmu-miR-34b-5p
- mmu-miR-362-3p
- mmu-miR-466f-3p
- mmu-miR-466h-3p
- mmu-miR-466i-3p
- mmu-miR-466m-3p
- mmu-miR-466o-3p
- mmu-miR-467a-5p
- mmu-miR-467b-5p
- mmu-miR-467c-5p
- mmu-miR-467d-5p
- mmu-miR-5101
- mmu-miR-511-3p
- mmu-miR-541-5p
- mmu-miR-764-5p
- mmu-miR-7b-5p

microRNA set: Fam168b
